Organism: Arabidopsis thaliana
Source: Plant Cistrome DAP-seq (O'Malley et al. 2016)
Assay: DAP-seq on PCR-amplified, unmethylated leaf genomic DNA
Peaks: 1966
Target rule: peak summit from 1,000 bp upstream to 200 bp downstream of the gene start

Genes with a peak near their start (427):
AT2G29628, AT5G14530, AT4G06599, FPA, AT2G17680, AT5G62210, AT4G15120, AT1G14345, AT4G23760, AT4G09649, ATG12A, AT1G67700, AT2G17580, AT5G14035, AT3G15750, RGTA1, AT3G08630, AT2G11522, AT5G55220, LTP6, AT4G11440, AT1G78280, AT1G33080, AT5G63480, AT5G39600,
AT3G06240, AT5G60060, AT1G19190, GILP, AT1G20220, AT2G01020, CYP712A1, AT1G73510, AT2G22420, AT5G47350, AT5G01870, AT4G02340, AT2G20500, AT5G08415, ABI2, AT3G41979, AT4G15830, AT3G50280, ABCG19, CYP86C1, CYP71B5, AT1G28815, AT2G14860, AT4G20690, TIL1,
AT1G08845, KTF1, AT5G58495, AT5G51780, XCT, MYB20, GEM, AT5G39020, AT3G04590, AT4G00005, AT4G24880, LysoPL2, AT3G24030, AT1G06960, PAP29, AT3G13240, AT3G47000, AT2G35615, AT1G19980, AT1G15120, SUB1, AT4G27395, SEN1, AT5G41675, NDT1,
LON1, AT5G18730, AT5G55210, AT3G02390, FLA11, AT3G14490, AT2G36410, AT1G74050, AT1G73655, AT2G27285, HTA12, AT3G42148, AT2G17530, DHNAT1, SSR16, AT3G23460, AT1G47970, AT2G01021, TTG2, AT1G58070, AT1G28070, AT1G69080, PSK2, AT2G17340, AT1G31410,
AT3G42390, EMB1135, AT5G36920, AT1G06270, AT4G31760, RPN10, ETG1, AT5G44760, AT5G27889, AT5G28070, NPC2, AT5G03620, AT3G32896, TRP1, AT5G10340, AT5G37430, AT3G28460, AT1G07120, AT1G52855, AT2G40802, CAD9, AT3G22540, ERF104, AT2G24700, AT1G55090,
AT4G04670, AT4G18660, UGT76E2, OFP15, AT4G36610, AT1G28000, AT3G51510, AT3G60450, AMS, TPX1, DHAR1, TIC110, AT5G47400, MIR157c, AT3G50840, AT1G17540, AT5G66240, AT5G23890, NF-YC7, ERF71, AT3G66652, AT1G53360, AT2G38830, AT1G09320, PUM21,
AT1G29080, BIO1, AT5G15870, STN1, MAP65-1, AT2G43640, AT4G14746, AT3G32905, AT5G15254, AT4G24840, GASA4, AT4G27400, AT1G19970, AT4G27190, AT5G20550, AT5G57040, RANGAP1, AT2G26882, AT3G15010, KCS12, FTSH6, SRS6, AT5G58400, TRX-M4, PnsB5,
AT1G33290, AT2G34970, AT2G43138, AT2G47530, ZFP8, ABCB18, AGL52, AT1G22410, AT4G30170, AT2G24460, PPD1, AT4G22214, AT3G11150, WDR55, AGP19, HAB2, AT2G45860, AT1G58060, AT2G23910, EIF4G, AT3G44700, scpl29, ACLB-1, PRA1.A2, TOM7-2,
AT1G77520, PMEI2, AP19, AT2G10260, UMAMIT36, EDA4, CER2, AT3G06480, AT1G67470, CPISCA, AT5G15880, AT5G13900, AT5G41890, EXPA21, MYB43, MEKK3, AT1G23180, AT4G02410, AT4G12980, AT1G26208, ROP1, AT3G13590, AT1G16800, LTP5, XBAT34,
AT5G42232, PRP39-2, AT3G11285, AT5G58480, ADSS, AT4G09731, PPI1, TRFL5, AT1G75600, AT3G10986, AT2G19680, MIR157d, AT1G35181, AT4G17975, LSH7, AT3G27600, AT1G29041, BCAT-1, AT3G08890, AT2G44330, CCT2, AT5G42060, AT1G73320, GAS41, AT2G22241,
AT1G50740, AT4G11290, AT2G44430, AT1G56020, AT4G09587, AT1G11230, AT5G01160, AT2G16586, AT5G08480, AT1G05980, AT1G74055, AT5G08720, RLK902, AT1G36942, AT3G11000, AT1G20280, AT4G03020, AT5G06700, AT3G25640, AT5G17090, AT4G18970, AT5G60460, AT3G11210, AT1G35180, AT5G04160,
RUS6, AT1G54610, CB5-B, AT5G19485, AT3G22600, AT5G27890, AT1G21780, AT3G27570, AT4G04601, AT2G11773, AT3G43829, AT1G09310, STO, AT4G11550, AT3G23620, AT1G80290, HSL2, AT1G71070, AT3G57620, AT5G24760, AT5G51950, ARLA1B, CRLK1, PLDBETA2, AT2G14520,
AT1G62030, AT5G61835, AT1G80280, CHX19, AT3G42150, AT1G29490, TOP6B, AT4G34215, AT3G45580, AT1G04230, AT2G42390, AT4G13820, SPL4, NOXY2, RAT5, GSTT2, ADT6, AT3G60286, AT4G31070, AT1G56230, AT5G55340, AT3G25480, AT3G48115, UGT73B1, AT1G11850,
AT5G48210, AT1G21530, J20, AT1G29500, AK-LYS1, UCP2, AT4G34140, VPS9A, CRL2, KCS10, ATL15, AT4G22490, AT2G05540, ZFWD1, arpc2b, RAN4, AT2G01023, ZAT6, AT5G25360, AT1G68420, AT1G05780, AT5G16100, AT3G11160, NF-YC4, ENODL11,
AT5G48205, HRD, AIG2, AT2G45870, HCF152, YLS8, AT5G40500, AT4G30470, AT2G43137, AT3G50150, CYCD3;1, AT5G03460, AT3G49220, AT5G05985, AT1G18735, WLIM2b, AT4G38660, ABCG26, AT5G39850, AT2G07687, AT4G08270, ACLB-2, AT2G44320, OEP16-3, AT5G15180,
ABCG6, COL2, TDP1, AT4G15840, NAC024, CEL5, AT5G26622, AT2G01010, AT5G60335, AT5G19390, AT1G35830, LPR1, AT4G08868, AT5G35480, AT3G09980, AT3G06670, AT2G41170, AT1G33170, AT4G36440, CYP81D1, AT1G22067, AT2G39670, AT2G21237, AT3G61389, LP1,
AT5G08420, AT2G23940, CLE4, AT1G20270, AT5G41109, AT1G80620, AT1G80610, AT4G28670, KUP5, MEE22, ATL5, UGT85A2, AtkdsA1, AT5G50120, DFB, AT5G16340, AT5G42740, AGP41, AT3G41761, AT1G26300, AT1G77280, HCD1, PAS1, DAC, AT4G23205,
AT1G16480, AT3G60238

Regulon: MYB96 binding targets
Family: MYB
Product: myb domain protein 96
GEO sample: GSM1925485
